boutonneuse fever
Xenopus tropicalis, Alliance of Genome Resources disease annotations

A spotted fever that has material basis in Rickettsia conorii subsp conorii, which is transmitted by dog tick (Rhipicephalus sanguineus). The infection has symptom fever, has symptom eschar (usually single), has symptom regional adenopathy, has symptom maculopapular rash on extremities.

Identifier: DOID:14095
Synonyms: African tick typhus; Boutonneuse disease; Boutonneuse fevers; Kenyan tick typhus; Kenya tick typhus; Marseilles fever
Parent terms: is a spotted fever
Evidence codes: IEA electronic annotation

Associated genes (9):
- c3 (complement C3): marker via orthology, IEA based on C3 (Hsa)
- cfb (complement factor B): marker via orthology, IEA based on CFB (Hsa)
- LOC100491968 (complement C3): marker via orthology, IEA based on C3 (Hsa)
- LOC100492134 (complement C3): marker via orthology, IEA based on C3 (Hsa)
- LOC100492966 (A.superbus venom factor 1): marker via orthology, IEA based on C3 (Hsa)
- LOC100497762 (complement C3): marker via orthology, IEA based on C3 (Hsa)
- LOC100497914 (complement C3): marker via orthology, IEA based on C3 (Hsa)
- LOC101734099 (complement C3): marker via orthology, IEA based on C3 (Hsa)
- LOC108646250 (complement C3): marker via orthology, IEA based on C3 (Hsa)
